Organism: Homo sapiens
Source: Enrichr library HuBMAP ASCT plus B augmented w RNAseq Coexpression
Set type: marker genes of a cell type
Resource: https://hubmapconsortium.github.io/ccf-asct-reporter/

Genes (97):
- ABAT (4-aminobutyrate aminotransferase)
- ABCG8 (ATP binding cassette subfamily G member 8)
- ACSM2A (acyl-CoA synthetase medium chain family member 2A)
- ACSM2B (acyl-CoA synthetase medium chain family member 2B)
- ACSM5P1 (acyl-CoA synthetase medium chain family member 5 pseudogene 1)
- AFM (afamin)
- AGT (angiotensinogen)
- AGXT2 (alanine--glyoxylate aminotransferase 2)
- ALB (albumin)
- ALDH1L1 (aldehyde dehydrogenase 1 family member L1)
- ALDH6A1 (aldehyde dehydrogenase 6 family member A1)
- ALDH8A1 (aldehyde dehydrogenase 8 family member A1)
- ALDOB (aldolase, fructose-bisphosphate B)
- AQP4 (aquaporin 4)
- ASPA (aspartoacylase)
- ASPDH (aspartate dehydrogenase domain containing)
- ATP2B2 (ATPase plasma membrane Ca2+ transporting 2)
- BBOX1 (gamma-butyrobetaine hydroxylase 1)
- BHMT (betaine--homocysteine S-methyltransferase)
- CA10 (carbonic anhydrase 10 (inactive))
- CHRNA4 (cholinergic receptor nicotinic alpha 4 subunit)
- CNDP1 (carnosine dipeptidase 1)
- CPN2 (carboxypeptidase N subunit 2)
- CPNE6 (copine 6)
- CRYAA (crystallin alpha A)
- CTXN3 (cortexin 3)
- CYP4A11 (cytochrome P450 family 4 subfamily A member 11)
- CYP4A22 (cytochrome P450 family 4 subfamily A member 22)
- DAO (D-amino acid oxidase)
- DLGAP2 (DLG associated protein 2)
- DMGDH (dimethylglycine dehydrogenase)
- DPYS (dihydropyrimidinase)
- ETNPPL (ethanolamine-phosphate phospho-lyase)
- F11 (coagulation factor XI)
- FAM135B (family with sequence similarity 135 member B)
- FOLH1B (folate hydrolase 1B (pseudogene))
- FTCD (formimidoyltransferase cyclodeaminase)
- GABRG1 (gamma-aminobutyric acid type A receptor subunit gamma1)
- GJB1 (gap junction protein beta 1)
- HAO2 (hydroxyacid oxidase 2)
- HLF (HLF transcription factor, PAR bZIP family member)
- HPN (hepsin)
- KCNC2 (potassium voltage-gated channel subfamily C member 2)
- KCNJ10 (potassium inwardly rectifying channel subfamily J member 10)
- KCNJ16 (potassium inwardly rectifying channel subfamily J member 16)
- KNG1 (kininogen 1)
- LPA (lipoprotein(a))
- LRP2 (LDL receptor related protein 2)
- MAG (myelin associated glycoprotein)
- MMD2 (monocyte to macrophage differentiation associated 2)
- MOBP (myelin associated oligodendrocyte basic protein)
- MPPED1 (metallophosphoesterase domain containing 1)
- MRO (maestro)
- NAT8 (N-acetyltransferase 8 (putative))
- NPHS2 (NPHS2 stomatin family member, podocin)
- OPALIN (oligodendrocytic myelin paranodal and inner loop protein)
- PAH (phenylalanine hydroxylase)
- PCK1 (phosphoenolpyruvate carboxykinase 1)
- PHYHIPL (phytanoyl-CoA 2-hydroxylase interacting protein like)
- PIPOX (pipecolic acid and sarcosine oxidase)
- PLG (plasminogen)
- PLPPR1 (phospholipid phosphatase related 1)
- PRODH2 (proline dehydrogenase 2)
- RANBP3L (RAN binding protein 3 like)
- RGN (regucalcin)
- SLC13A3 (solute carrier family 13 member 3)
- SLC17A1 (solute carrier family 17 member 1)
- SLC17A3 (solute carrier family 17 member 3)
- SLC1A2 (solute carrier family 1 member 2)
- SLC22A10 (solute carrier family 22 member 10 (gene/pseudogene))
- SLC22A12 (solute carrier family 22 member 12)
- SLC22A2 (solute carrier family 22 member 2)
- SLC22A24 (solute carrier family 22 member 24)
- SLC22A6 (solute carrier family 22 member 6)
- SLC22A7 (solute carrier family 22 member 7)
- SLC22A8 (solute carrier family 22 member 8)
- SLC22A9 (solute carrier family 22 member 9)
- SLC28A1 (solute carrier family 28 member 1)
- SLC2A2 (solute carrier family 2 member 2)
- SLC34A1 (solute carrier family 34 member 1)
- SLC39A12 (solute carrier family 39 member 12)
- SLC5A11 (solute carrier family 5 member 11)
- SLC6A1 (solute carrier family 6 member 1)
- SLC6A13 (solute carrier family 6 member 13)
- SLC7A9 (solute carrier family 7 member 9)
- SLCO1A2 (solute carrier organic anion transporter family member 1A2)
- SMLR1 (small leucine rich protein 1)
- TF (transferrin)
- TMEM174 (transmembrane protein 174)
- TMEM235 (transmembrane protein 235)
- TNR (tenascin R)
- TRPM3 (transient receptor potential cation channel subfamily M member 3)
- TTBK1 (tau tubulin kinase 1)
- UGT1A9 (UDP glucuronosyltransferase family 1 member A9)
- UGT3A1 (UDP glycosyltransferase family 3 member A1)
- UMOD (uromodulin)
- UPP2 (uridine phosphorylase 2)

Set: Proximal Tubule Epithelial Cell Segment 2 (id:525)
